GO term: acetoacetate-CoA ligase activity
Species: Gallus gallus
Database: Gene Ontology annotations
Description: Catalysis of the reaction: acetoacetate + ATP + CoA = acetoacetyl-CoA + AMP + diphosphate + H+.
Identifier: GO:0030729
Synonyms: acetoacetyl-CoA synthetase activity
Parent terms: is a CoA-ligase activity
Aspect: molecular function
Evidence codes: IBA biological aspect of ancestor; IEA electronic annotation; ISS sequence or structural similarity

Genes annotated directly (1):
- AACS (acetoacetyl-CoA synthetase): enables, IEA; IBA; ISS
